# Inh L5-6 SST PAWR, allen brain

Organism: Homo sapiens
Source: Human Reference Atlas ASCT+B tables
Organ: allen brain
References: Bakken, Trygve E et al. 2021. “Comparative Cellular Analysis of Motor Cortex in Human, Marmoset and Mouse.” Nature 598 (7879): 111–19. https://doi.org/10.1038/s41586-021-03465-8.; https://doi.org/10.1038/s41586-021-03465-8

Gene markers (3):
- EPB41L4A (erythrocyte membrane protein band 4.1 like 4A)
- NDST4 (N-deacetylase and N-sulfotransferase 4)
- TRHDE (thyrotropin releasing hormone degrading enzyme)

Located in: Primary motor cortex
